Organism: Gallus gallus
Source: Gene Ontology annotations
Aspect: biological process
Evidence codes: ISS sequence or structural similarity

Genes annotated directly (1):
- NTN1 (netrin 1): involved in, ISS

GO term: Cdc42 protein signal transduction
An intracellular signaling cassette in which a small monomeric GTPase of the Cdc42 subfamily relays a signal.
Identifier: GO:0032488
Parent terms: is a Rho protein signal transduction
